Organism: Mus musculus
Source: Mouse Genome Informatics, Mammalian Phenotype annotations of single-gene genotypes

Genes whose perturbation gives this phenotype (3):
- Erg (ETS transcription factor): Erg<tm1.1Path>/Erg<tm1.1Path> PMID:25062690
- Efemp2 (epidermal growth factor-containing fibulin-like extracellular matrix protein 2): Efemp2<tm1.2Hiya>/Efemp2<tm1.2Hiya> PMID:20019329
- Lif (leukemia inhibitory factor): Lif<tm1Stw>/Lif<tm1Stw> PMID:18521186

Phenotype: increased vascular endothelial cell proliferation
increase in the expansion rate of any vascular endothelial cell population by cell division
Identifier: MP:0020161
Parent terms: is a increased cell proliferation; is a abnormal vascular endothelial cell proliferation
